Gene set: homeostasis/metabolism phenotype (part 1 of 2)
Species: Mus musculus (genes given as human orthologs)
Database: Harmonizome dataset MPO Gene-Phenotype Associations
Link: http://www.informatics.jax.org/searches/Phat.cgi?id=MP:0005376
Set type: phenotype
Association: gene-phenotype associations from phenotyping studies of knockout mice
Measurement: association by various assays depending on phenotype

Genes (3312):
A2M, A4GALT, ABCA1, ABCA12, ABCA2, ABCA3, ABCA4, ABCA5, ABCA7, ABCB1, ABCB10, ABCB11, ABCB4, ABCB6, ABCC1, ABCC10, ABCC2, ABCC3, ABCC4, ABCC6, ABCC8, ABCC9, ABCD1, ABCD2, ABCG1,
ABCG2, ABCG4, ABCG5, ABCG8, ABHD12, ABHD2, ABHD5, ABI1, ABL1, ABRA, ACACB, ACADL, ACADM, ACADS, ACADVL, ACAN, ACD, ACE, ACE2, ACER1, ACHE, ACKR1, ACKR3, ACKR4, ACO1,
ACOT11, ACOT13, ACOX1, ACP2, ACSBG1, ACSBG2, ACSL4, ACSS1, ACTA1, ACTB, ACTN3, ACTN4, ACTR6, ACVR1, ACVR1B, ACVR2A, ACVR2B, ACVRL1, ADA, ADAM17, ADAM19, ADAM8, ADAMTS1, ADAMTS13, ADAMTS6,
ADAR, ADCY1, ADCY10, ADCY3, ADCY5, ADCY6, ADCY8, ADCYAP1, ADCYAP1R1, ADD2, ADGRB1, ADGRF5, ADGRG2, ADGRG6, ADGRL3, ADH1C, ADH5, ADH7, ADIPOQ, ADIPOR1, ADIPOR2, ADK, ADM, ADORA1, ADORA2A,
ADORA2B, ADORA3, ADRA1B, ADRA2A, ADRA2B, ADRB1, ADRB2, ADRB3, ADRM1, AEBP1, AFF3, AFP, AGA, AGAP2, AGER, AGL, AGO1, AGO2, AGPAT2, AGPS, AGR2, AGRP, AGT, AGTR1, AGTR2,
AGTRAP, AGXT, AGXT2, AHCYL1, AHNAK, AHR, AHRR, AHSG, AIFM1, AIM2, AIMP1, AIP, AIRE, AK1, AKAP13, AKAP5, AKAP9, AKR1A1, AKR1B1, AKR1C3, AKT1, AKT2, AKT3, ALAS2, ALDH16A1,
ALDH1A2, ALDH2, ALDH5A1, ALKBH2, ALMS1, ALOX12, ALOX12B, ALOX5, ALOX5AP, ALOXE3, ALPI, ALPL, ALS2, ALX1, ALX3, AMACR, AMER1, AMH, AMPD2, AMPD3, ANGPT2, ANGPTL2, ANGPTL3, ANGPTL4, ANGPTL6,
ANGPTL8, ANK1, ANK2, ANKH, ANKRD11, ANKRD17, ANKRD26, ANKS1B, ANO1, ANO6, ANXA1, ANXA2, ANXA7, AP2A2, AP3B1, AP3D1, AP3S2, AP4E1, APBA1, APBA2, APBA3, APC, APCS, APEX1, APLF,
APLN, APLNR, APOA1, APOA2, APOA4, APOA5, APOB, APOBEC1, APOC1, APOC3, APOD, APOE, APOF, APOH, APOM, APP, APRT, APTX, AQP1, AQP11, AQP12A, AQP2, AQP3, AQP4, AQP5,
AQP7, AQP8, AQP9, AR, ARF6, ARG1, ARG2, ARHGAP1, ARHGDIA, ARHGEF4, ARID1A, ARID2, ARID4A, ARID5A, ARID5B, ARL6IP5, ARNT, ARNT2, ARPC1B, ARPC2, ARPC3, ARPC4, ARRB2, ARRDC3, ARSA,
ARSB, ARSG, ARSK, ARX, AS3MT, ASAH1, ASAH2, ASGR1, ASGR2, ASH1L, ASIC3, ASIP, ASL, ASNS, ASPH, ASPM, ASS1, ATAD5, ATCAY, ATE1, ATF2, ATF4, ATF6, ATG16L1, ATG3,
ATG4B, ATG4C, ATG5, ATG7, ATM, ATMIN, ATN1, ATOH1, ATOX1, ATP11A, ATP11C, ATP12A, ATP1A1, ATP1A3, ATP2A1, ATP2A2, ATP2B2, ATP4A, ATP4B, ATP5F1A, ATP5IF1, ATP6V0A4, ATP6V1B1, ATP7A, ATP7B,
ATP8A1, ATP8A2, ATP8B1, ATP8B2, ATR, ATXN1L, ATXN2, AURKB, AVP, AVPR1A, AVPR1B, AVPR2, AZGP1, AZIN2, B2M, B3GNT6, B4GALNT3, B4GALT1, B4GALT5, B9D1, B9D2, BABAM2, BACH1, BACH2, BAD,
BAG3, BAG4, BAG6, BAK1, BAZ1B, BBC3, BBS1, BBS12, BBS2, BBS4, BBS5, BCAT2, BCHE, BCKDK, BCL11B, BCL2, BCL2L1, BCL2L11, BCL2L12, BCL2L2, BCL3, BCL6, BCO1, BCO2, BCR,
BCS1L, BDKRB2, BDNF, BECN1, BEST2, BEX1, BGLAP, BHLHA15, BHMT, BICC1, BID, BIRC5, BIRC6, BLMH, BLOC1S1, BLOC1S4, BLOC1S5, BLOC1S6, BMAL1, BMP4, BNC1, BNIP3, BPNT1, BRAF, BRCA1,
BRCA2, BRD2, BRPF1, BRS3, BSCL2, BSND, BSPRY, BSX, BTAF1, BTBD9, BTD, BTK, BUB1, BUB1B, BUB3, C1GALT1, C1orf198, C1QBP, C2CD3, C3, C3AR1, C4A, C5, C5AR1, C5AR2,
C6, CA2, CA5A, CABP1, CACFD1, CACNA1A, CACNA1B, CACNA1C, CACNA1D, CACNA1E, CACNA1G, CACNA1S, CACNA2D2, CACNB3, CACNG3, CADPS2, CALCB, CALCRL, CALR, CAMK2A, CAMK2D, CAMK2G, CAMKK2, CAMTA2, CAND2,
CAPN1, CAPN3, CAPN8, CAPN9, CAPRIN1, CAPZB, CARD11, CARD9, CARTPT, CASP12, CASP14, CASP3, CASP4, CASP6, CASP8, CASQ2, CASR, CAST, CAT, CATSPER1, CAV1, CAV2, CAV3, CAVIN1, CAVIN4,
CBFB, CBL, CBLIF, CBS, CBX1, CBX6, CBX7, CC2D2A, CCBE1, CCDC120, CCDC134, CCDC7, CCDC77, CCDC80, CCK, CCKAR, CCKBR, CCL13, CCM2, CCM2L, CCN1, CCN3, CCNG1, CCNI, CCR1,
CCR2, CCR3, CCR5, CCR6, CCR7, CCS, CD14, CD151, CD19, CD1D, CD200, CD226, CD274, CD28, CD2AP, CD300A, CD300LB, CD300LF, CD320, CD33, CD34, CD36, CD38, CD4, CD40,
CD40LG, CD44, CD47, CD55, CD59, CD63, CD81, CD8B, CDC14B, CDC25A, CDH13, CDH2, CDH23, CDK4, CDK5, CDKAL1, CDKN1A, CDKN1B, CDKN1C, CDKN2A, CDKN2C, CDKN2D, CDO1, CEACAM1, CEBPA,
CEBPB, CEBPD, CEL, CELF6, CELSR1, CELSR3, CEP19, CERS1, CERS2, CERS3, CERS6, CERT1, CES1, CFH, CFI, CFL1, CFLAR, CFP, CFTR, CGA, CGAS, CGN, CHAT, CHD2, CHD7,
CHEK2, CHFR, CHGA, CHGB, CHKA, CHKB, CHM, CHORDC1, CHRD, CHRM1, CHRM2, CHRM3, CHRM5, CHRNA2, CHRNA3, CHRNA4, CHRNA7, CHRNA9, CHRNB2, CHRNG, CHST10, CHST14, CHST8, CHTOP, CHUK,
CIAO2A, CIART, CIB2, CIDEA, CIDEB, CIDEC, CIITA, CINP, CIRSR, CISD2, CITED2, CKM, CLCA1, CLCN1, CLCN3, CLCN5, CLCN7, CLCNKB, CLDN1, CLDN16, CLDN2, CLDN4, CLDN7, CLEC1B, CLEC2D,
CLEC4D, CLEC4E, CLEC4G, CLEC4M, CLEC7A, CLIC1, CLIC4, CLIP3, CLK1, CLN3, CLOCK, CLPS, CLTRN, CLU, CMTM6, CNMD, CNN1, CNN2, CNOT3, CNOT9, CNR1, CNTF, CNTNAP4, COL13A1, COL18A1,
COL1A1, COL3A1, COL4A1, COL4A3, COL4A4, COL4A5, COL5A3, COL9A1, COMT, COP1, COPS5, COPS6, COQ4, COQ9, CORIN, CORT, COX19, COX4I2, CP, CPA3, CPAP, CPB2, CPE, CPEB3, CPS1,
CPT1A, CPT1B, CPT1C, CR1L, CR2, CRADD, CRB1, CRBN, CREB3L1, CREB3L3, CREBBP, CRH, CRHR1, CRHR2, CRIM1, CRK, CRLF2, CRLF3, CRP, CRTC1, CRTC2, CRTC3, CRYM, CSF1, CSF1R,
CSF2, CSF2RB, CSHL1, CSMD1, CSNK2A1, CSPG4, CSRP1, CSRP2, CSRP3, CST3, CTBS, CTC1, CTF1, CTH, CTHRC1, CTNNB1, CTNS, CTSA, CTSB, CTSC, CTSD, CTSE, CTSK, CTSS, CTSV,
CUL4A, CUL7, CUL9, CUX1, CX3CL1, CX3CR1, CXADR, CXCL10, CXCL14, CXCL16, CXCL6, CXCR2, CXCR3, CXCR4, CYB561, CYB5R4, CYBA, CYBB, CYBRD1, CYFIP2, CYGB, CYLD, CYP11A1, CYP11B1, CYP11B2,
CYP17A1, CYP19A1, CYP1A1, CYP1A2, CYP1B1, CYP24A1, CYP26B1, CYP27A1, CYP27B1, CYP2A13, CYP2E1, CYP2F1, CYP46A1, CYP4A11, CYP4B1, CYP4F12, CYP51A1, CYP7A1, CYP7B1, CYP8B1, CYS1, CYSLTR2, DAAM1, DAAM2, DAB2IP,
DACH1, DACT2, DACT3, DAD1, DAGLA, DAGLB, DAO, DAPK1, DARS2, DBH, DBI, DBN1, DBNL, DBT, DBX1, DCLRE1A, DCR, DCTN1, DDAH1, DDC, DDHD1, DDI2, DDIT3, DDO, DDOST,
DDR1, DDR2, DDX20, DDX27, DECR1, DEGS1, DEK, DERL2, DES, DFFA, DGAT1, DGAT2, DGKB, DGKD, DGKZ, DHCR24, DHCR7, DHH, DHRS2, DHRS3, DHX58, DIAPH1, DICER1, DIO1, DIO2,
DIO3, DISC1, DISP1, DIXDC1, DKC1, DKK3, DLC1, DLG1, DLG2, DLG4, DLG5, DLK1, DLL1, DLL4, DLX2, DMBX1, DMD, DMPK, DNAH11, DNAI7, DNAJC15, DNAJC19, DNAJC3, DNAJC5G, DNASE1,
DNASE1L2, DNASE2B, DNM1L, DNMT3L, DOCK1, DOCK2, DOCK7, DOK1, DOP1B, DOT1L, DPH1, DPP4, DPP9, DRD1, DRD2, DRD3, DRD4, DSC1, DSEL, DSG4, DST, DTNBP1, DTX1, DUOX2, DUSP1,
DUSP4, DUSP6, DVL2, DVL3, DYNC2LI1, DYNLL1, DYSF, E2F1, E2F3, E2F4, E2F5, ECE1, ECEL1, ECI1, EDARADD, EDN1, EDN2, EDNRB, EEF2K, EFNB1, EFNB2, EGFL7, EGFR, EGLN1, EGLN2,
EGLN3, EGR1, EHD1, EHHADH, EIF2AK1, EIF2AK3, EIF2AK4, EIF2B5, EIF2S1, EIF4E2, EIF4EBP1, ELANE, ELK3, ELK4, ELMO1, ELMOD1, ELN, ELOVL1, ELOVL2, ELOVL3, ELOVL4, ELOVL6, ELP1, EMC10, EN1,
EN2, ENG, ENPP1, ENPP2, ENPP7, ENTPD1, ENTPD5, EP300, EPAS1, EPB41, EPB41L5, EPB42, EPCAM, EPHA1, EPHA2, EPHA3, EPHX1, EPHX2, EPM2A, EPM2AIP1, EPO, EPOR, EPPK1, ERBB2, ERBB3,
ERC1, ERCC1, ERCC2, ERCC5, ERCC6, ERCC8, EREG, ERF, ERFE, ERG, ERN1, ERO1B, ERRFI1, ESR1, ESR2, ESRRA, ESRRG, ETHE1, EWSR1, EXO1, EXOC6, EYA1, EYA4, EZR, F10,
F11, F12, F13A1, F2, F2R, F2RL1, F2RL2, F2RL3, F3, F5, F7, F8, F9, FA2H, FAAH, FABP1, FABP2, FABP3, FABP4, FABP5, FABP6, FABP7, FADS1, FADS2, FAF1,
FAH, FAIM, FAIM2, FAM117B, FAM20C, FAM3B, FAM53B, FANCL, FARSA, FAS, FASLG, FASTK, FBLN5, FBN1, FBXL3, FBXL5, FBXO11, FBXO7, FBXW7, FBXW8, FCER1A, FCER1G, FCER2, FCGR2B, FCGR3A,
FCGRT, FCMR, FECH, FEM1B, FEN1, FERMT1, FERMT3, FES, FEZ1, FFAR1, FFAR2, FFAR3, FFAR4, FGA, FGF10, FGF18, FGF2, FGF21, FGF22, FGF23, FGF8, FGF9, FGFR2, FGFRL1, FGG,
FGL1, FGL2, FH, FHIT, FHL1, FHOD3, FKBP1A, FKBP1B, FKBP4, FKBP5, FKBP8, FKRP, FKTN, FLCN, FLG, FLII, FLNA, FLRT2, FLT1, FLT3, FLT4, FLVCR1, FN1, FN3K, FNIP1,
FOLH1, FOLR1, FOS, FOSL2, FOXA1, FOXA2, FOXC1, FOXC2, FOXE1, FOXF2, FOXG1, FOXH1, FOXI1, FOXL2, FOXM1, FOXN1, FOXO1, FOXO3, FOXP1, FOXP2, FOXP3, FOXQ1, FOXS1, FPGS, FPR2,
FRK, FRZB, FSHB, FSHR, FST, FSTL1, FSTL3, FTH1, FTO, FUS, FUZ, FXN, FXYD4, FYN, FZD3, FZD4, FZR1, G0S2, G6PC1, G6PC2, G6PC3, G6PD, GAA, GAB1, GABBR1,
GABBR2, GABPA, GABRA1, GABRA6, GABRG2, GAD1, GAD2, GADD45A, GAL, GALC, GALK1, GALNS, GALNT1, GALNT3, GALP, GALR3, GALT, GAMT, GAPDH, GAR1, GAS6, GAST, GATA1, GATA2, GATA3,
GATA4, GATM, GBA1, GBA2, GBE1, GBP5, GBX2, GC, GCDH, GCG, GCGR, GCK, GCKR, GCLM, GCM2, GCNT2, GCNT4, GDE1, GDF15, GDF3, GDF9, GEM, GFAP, GFI1B, GFM1,
GFRA2, GFUS, GGA1, GGA2, GGA3, GGN, GGT1, GHR, GHRH, GHRHR, GHRL, GHSR, GIMAP1-GIMAP5, GIMAP6, GIPC1, GIPR, GIT1, GIT2, GJA1, GJA5, GJB1, GJB2, GJB3, GJB6, GJD2,
GLDC, GLG1, GLI2, GLI3, GLIS2, GLIS3, GLMN, GLMP, GLP1R, GLP2R, GLRB, GLRX2, GLRX3, GLUD1, GNA11, GNAI2, GNAO1, GNAQ, GNAS, GNAZ, GNB1L, GNE, GNG3, GNG7, GNGT1,
GNMT, GNPAT, GNPTAB, GNPTG, GNRH1, GNRHR, GOLM1, GP1BA, GP1BB, GP5, GP6, GPAM, GPBAR1, GPC3, GPC5, GPD1, GPD2, GPER1, GPI, GPIHBP1, GPR107, GPR12, GPR180, GPR183, GPR21,
GPR22, GPR26, GPR3, GPR37, GPR39, GPR4, GPR50, GPR55, GPR68, GPRC5C, GPRC6A, GPSM1, GPX1, GPX3, GPX4, GRB10, GRB14, GRB2, GREM1, GRHL3, GRHPR, GRIA1, GRIA2, GRIA4, GRID2,
GRIK4, GRIN1, GRIN2D, GRIP1, GRK2, GRK5, GRM1, GRM2, GRM7, GRM8, GRN, GRPR, GSE1, GSK3A, GSK3B, GSN, GSTA3, GSTA4, GSTK1, GSTM5, GSTT1, GSTZ1, GSX2, GTF2IRD1, GTPBP2,
GUCA2B, GUCY1A1, GUCY1B1, GUCY2C, GUSB, GYS1, GYS2, GZMB, H2AX, H6PD, HABP2, HADH, HADHA, HADHB, HAL, HAMP, HAND1, HAND2, HAP1, HAS2, HBA1, HBP1, HCAR1, HCAR2, HCK,
HCN4, HCRT, HCST, HDAC2, HDAC7, HDC, HDGFL2, HEG1, HELLS, HEPH, HERPUD1, HEXB, HEY2, HFE, HGD, HGFAC, HHAT, HHEX, HIF1A, HIF1AN, HIKESHI, HINT1, HIPK1, HIPK2, HIPK3,
HIRA, HJV, HK1, HLA-DQB1, HLA-E, HLA-G, HLTF, HLX, HMBS, HMGA1, HMGA2, HMGB1, HMGN1, HMGN3, HMGN5, HMOX1, HMOX2, HMX2, HMX3, HNF1A, HNF4A, HNF4G, HNRNPD, HOMER1, HOPX,
HORMAD1, HOXA1, HOXA13, HOXA5, HOXB4, HP, HP1BP3, HPCA, HPD, HPGD, HPGDS, HPN, HPRT1, HPS1, HPS3, HPS4, HPS5, HPX, HRAS, HRC, HRG, HRH1, HRH2, HRH3, HRH4,
HSD11B1, HSD11B2, HSD17B4, HSD17B7, HSD3B7, HSPA1B, HSPA4L, HSPA5, HSPB1, HSPB8, HSPG2, HTR1A, HTR2C, HTR3A, HTR4, HTR6, HTR7, HTRA2, HTT, HYAL2, HYOU1, IAPP, ICA1, ICAM1, ICOS,
ICOSLG, ID3, IDE, IDO1, IDUA, IER3, IFI27, IFIH1, IFIT2, IFITM1, IFNAR1, IFNAR2, IFNB1, IFNG, IFNGR1, IFT122, IFT172, IFT20, IFT25, IFT27, IFT38, IFT54, IFT57, IFT80, IFT88,
IGF1, IGF1R, IGF2, IGF2BP1, IGF2R, IGFBP3, IGFBP4, IGHG1, IGHM, IGHMBP2, IKBKE, IKZF3, IL10, IL10RA, IL10RB, IL12A, IL12B, IL12RB1, IL12RB2, IL13, IL13RA1, IL13RA2, IL17A, IL17C, IL17RA,
IL17RC, IL18, IL1A, IL1B, IL1R1, IL1RN, IL2, IL20RB, IL21, IL21R, IL22, IL22RA2, IL23A, IL23R, IL25, IL27, IL27RA, IL31RA, IL33, IL36R, IL36RN, IL4, IL4R, IL5, IL6,
IL6R, IL6ST, IL9, ILDR1, ILDR2, ILF3, ILKAP, ING1, ING4, INHA, INHBA, INHBB, INHBC, INPP5D, INPP5F, INPP5K, INPPL1, INS, INSIG1, INSL5, INSM1, INSR, INTU, INVS, IP6K1,
IP6K2, IQGAP2, IRAK2, IRAK4, IREB2, IRF1, IRF3, IRF5, IRF7, IRS1, IRS2, IRS4, ITGA1, ITGA2, ITGA2B, ITGA3, ITGA7, ITGA9, ITGAD, ITGAL, ITGAM, ITGAV, ITGB1, ITGB1BP2, ITGB2,
ITGB3, ITGB4, ITGB5, ITGB6, ITGB8, ITPRID2, ITPRIP, IVNS1ABP, JAG2, JAK1, JAK2, JAM2, JAM3, JARID2, JDP2, JMJD6, JSRP1, JUN, JUND, JUP, KALRN, KAT6A, KCNA1, KCNA3, KCNA5,
KCNA6, KCNAB2, KCNB1, KCNE2, KCNE3, KCNH2, KCNIP3, KCNJ1, KCNJ10, KCNJ11, KCNJ12, KCNJ16, KCNJ2, KCNJ6, KCNJ8, KCNJ9, KCNK1, KCNK2, KCNK3, KCNK5, KCNN2, KCNN4, KCNQ1, KCNQ3, KCP,
KCTD15, KDF1, KDM3A, KDM4C, KDM6A, KDM6B, KDM7A, KDM8, KDR, KEL, KHDRBS1, KIAA0586, KIF13A, KIF26A, KIF3A, KIF5A, KIF7, KIFAP3, KIFBP, KIRREL1, KISS1, KISS1R, KIT, KITLG, KL,
KLB, KLC2, KLF1, KLF10, KLF15, KLF17, KLF3, KLF4, KLF5, KLF7, KLHL20, KLK8, KLKB1, KMO, KMT2A, KMT2B, KMT2E, KMT5B, KNG1, KPNA1, KPTN, KRAS, KRT1, KRT16, KRT6B,
LAMA2, LAMA4, LAMA5, LAMB2, LAMP2, LARGE1, LASP1, LAT, LAT2, LATS1, LATS2, LBP, LCAT, LCH, LCLAT1, LCMT1, LCN2, LCP2, LDB3, LDHA, LDLR, LDLRAP1, LEP, LEPR, LEPROT,
LGALS12, LGALS3, LGALS3BP, LGMN, LGR4, LGR5, LHB, LHCGR, LHX2, LHX3, LHX4, LHX5, LHX9, LIAS, LIF, LIFR, LIG1, LIG4, LILRB4, LIMS2, LIN28A, LIN7C, LIPA, LIPC, LIPE,
LIPG, LIPI, LITAF, LIX1L, LMF1, LMNA, LMNB2, LNPEP, LNPK, LOC102723475, LOC102724788, LONRF3, LORICRIN, LOX, LPAR1, LPAR3, LPAR4, LPCAT1, LPIN1, LPL, LPP, LRAT, LRIG1, LRP2, LRP4
